abnormal palatine bone morphology
Mus musculus, Mouse Genome Informatics, Mammalian Phenotype annotations of single-gene genotypes

any structural anomaly of either of two irregularly L-shaped bones located posterior to the maxilla that in part forms the back of the hard palate, part of the nasal cavity and part of the floor of the orbits

Identifier: MP:0005249
Synonyms: abnormal palatinium bone
Parent terms: is a abnormal viscerocranium morphology
Child terms with annotated genes: palatine bone hypoplasia (4); absent palatine bone (5); abnormal palatine bone horizontal plate morphology (31)

Genes whose perturbation gives this phenotype (16):
- Alx1 (ALX homeobox 1): Alx1<tm1Crm>/Alx1<tm1Crm> PMID:8673125
- Anxa1 (annexin A1): Anxa1<tm1Rjf>/Anxa1<tm1Rjf> PMID:17405164
- Baz1b (bromodomain adjacent to zinc finger domain, 1B): Baz1b<MommeD10>/Baz1b<MommeD10> PMID:19099580; Baz1b<MommeD10>/Baz1b<+> PMID:19099580
- Crkl (Crk like proto-oncogene, adaptor protein): Crkl<snoopy>/Crkl<snoopy> PMID:25565927
- Dlx2 (distal-less homeobox 2): Dlx2<tm1Jlr>/Dlx2<tm1Jlr> PMID:7590232; Dlx2<tm1Jlr>/Dlx2<tm1Jlr> PMID:9187081
- Ednra (endothelin receptor type A): Ednra<tm1Ywa>/Ednra<tm1Ywa> PMID:9449664; Ednra<tm1Ywa>/Ednra<tm1Ywa> PMID:15306564; Ednra<tm1Hku>/Ednra<tm1Hku> PMID:18199583; 1 more
- Fgfr1 (fibroblast growth factor receptor 1): Fgfr1<tm2.1Cxd>/Fgfr1<+> PMID:21538817
- Fgfr2 (fibroblast growth factor receptor 2): Fgfr2<tm4Lni>/Fgfr2<tm4Lni> PMID:15316116
- Foxi3 (forkhead box I3): Foxi3<tm1.2Akg>/Foxi3<tm1.2Akg> PMID:24650709
- Gsc (goosecoid homeobox): Gsc<tm1Pgr>/Gsc<tm1Pgr> PMID:7555718; Gsc<tm1Bhr>/Gsc<tm1Bhr> PMID:7555726
- Ihh (Indian hedgehog): Ihh<tm1Amc>/Ihh<tm1Amc> PMID:21364421
- Pkdcc (protein kinase domain containing, cytoplasmic): Pkdcc<tm1Hssk>/Pkdcc<tm1Hssk> PMID:19097194
- Prtg (protogenin): Prtg<tm1.1Mjfn>/Prtg<tm1.1Mjfn> PMID:23744351
- Tcof1 (treacle ribosome biogenesis factor 1): Tcof1<tm1Mjd>/Tcof1<+> PMID:16938878
- Tmem107 (transmembrane protein 107): Tmem107<tm1Lex>/Tmem107<tm1Lex> PMID:28954202
- Wdr19 (WD repeat domain 19): Wdr19<twto>/Wdr19<twto> PMID:22228095

Further genes annotated to more specific terms (33):
Arid5b, Bnc2, Csrnp1, Cyp51, Dlx5, Dph1, E330023G01Rik, Ece1, Ednrb, Eya1, Far, Fgfr3, Foxc2, Foxf2, Gli2, Gli3, Ift140, Irf6, Jag2, Kcnj13, Memo1, Mn1, Mnt, Msx1, Pax9,
Prrx1, Rspo2, Schip1, Sgpl1, Tbx22, Tiparp, Vax1, Zfp950
